Curated Gene Ontology annotations of one organism
Evidence codes: ISS sequence or structural similarity

glycerol metabolic process (biological process, GO:0006071)
- glpK (Glycerol kinase): involved in, ISS

glycerol kinase activity (molecular function, GO:0004370)
- glpK: enables, ISS

Organism: Rhodopseudomonas palustris HaA2
